Organism: Homo sapiens
Source: Enrichr library ENCODE Histone Modifications 2015
Set type: genes marked by a histone modification in a cell type, from ChIP-seq
Resource: http://genome.ucsc.edu/ENCODE/downloads.html

Genes (2000):
A2M, AASDHPPT, ABCB8, ABCF2, ABCG8, ABHD17B, ABT1, ACACA, ACAD10, ACAD9, ACAT2, ACE2, ACO2, ACOT1, ACOT8, ACP1, ACP2, ACSM2A, ACSM2B, ACTR3C, ACTRT3, ADAM17, ADAMTS6, ADAT2, ADAT3,
ADH5, ADIPOR1, ADISSP, ADNP2, ADO, ADPRM, ADRA2C, AFM, AGPAT5, AGRP, AGXT, AHCTF1, AHSA1, AIDA, AIP, AK7, AKAP13, AKAP7, AKIRIN1, AKR1B10, AKR1C3, AKR7A2, ALAD, ALDH6A1, ALG8,
ALKBH4, ALKBH8, AMDHD1, AMER1, AMN, AMN1, AMPD2, AMZ2, AMZ2P1, ANAPC1, ANAPC13, ANAPC16, ANAPC2, ANAPC7, ANGPTL1, ANKFY1, ANKRD13A, ANKRD16, ANKRD26, ANKRD34A, ANKRD40, ANKRD52, ANKRD65, ANO8, ANXA13,
ANXA4, ANXA9, AP4B1, AP5B1, AP5M1, AP5Z1, APEX2, APMAP, APOL2, APOO, APTX, ARAF, AREL1, ARF5, ARFIP1, ARHGAP11A, ARHGAP26, ARHGAP29, ARHGEF11, ARID2, ARID4A, ARL1, ARL15, ARL16, ARL2,
ARL2-SNX15, ARL4D, ARL6IP6, ARMC5, ARMC6, ARMC7, ARMCX6, ARMH3, ARPC1A, ARPIN, ARPIN-AP3S2, ARSK, ASB16-AS1, ASB7, ASF1B, ATAD5, ATF6, ATG10, ATG2A, ATG2B, ATG4B, ATG4C, ATL1, ATM, ATOSB,
ATP10D, ATP5ME, ATP6V0D1, ATP6V1E1, ATRIP, AURKAIP1, AZGP1, B3GNT2, B3GNT9, B9D2, BABAM2, BBLN, BBS10, BBS9, BCAM, BCAS2, BCAS3, BCKDHA, BCL2L13, BCL2L2, BCL2L2-PABPN1, BCS1L, BDH1, BET1L, BICC1,
BICD1, BICRA, BIRC2, BLM, BLOC1S1, BLOC1S1-RDH5, BNIP3L, BOLA3, BOLA3-DT, BORA, BORCS7, BORCS7-ASMT, BORCS8, BORCS8-MEF2B, BPGM, BPNT1, BRAP, BROX, BRPF1, BRPF3, BSDC1, BTAF1, BTF3L4, BTN2A1, BTN2A3P,
BTN3A1, BTN3A2, BTN3A3, C12orf60, C14orf93, C15orf40, C16orf46, C17orf100, C17orf75, C18ORF21, C19orf12, C19orf25, C1GALT1C1, C1orf115, C1orf35, C1orf53, C21orf91, C5, C5orf34, C6orf120, C6orf52, C7, C8B, C8orf33, C8orf82,
C9orf163, C9orf72, CA14, CALCOCO1, CALM1, CAMK2G, CAMKMT, CAMSAP2, CAMTA1, CAP1, CAPN15, CAPRIN2, CARD8, CARD8-AS1, CASC3, CASD1, CASK, CASKIN2, CASP8AP2, CASP9, CASS4, CAST, CASTOR3P, CBR1, CBY1,
CC2D2B, CCDC121, CCDC122, CCDC124, CCDC157, CCDC171, CCDC28A, CCDC32, CCDC57, CCDC71, CCDC82, CCDC85B, CCDC9, CCL16, CCT6A2P, CCT6B, CCT7, CD2BP2, CD7, CD74, CDAN1, CDC23, CDC26, CDC40, CDC6,
CDCA2, CDCA5, CDIN1, CDIPT, CDK11A, CDK11B, CDK19, CDKL3, CDKN2AIP, CDO1, CDON, CEACAM1, CEBPA, CENPBD1P, CENPH, CENPK, CENPP, CEP162, CEP170B, CEP250, CEP290, CEP44, CEP55, CEP57, CEP57L1,
CEP70, CES1P1, CETN3, CFAP119, CFAP126, CFAP44, CFAP68, CFAP69, CGGBP1, CHAC2, CHAF1A, CHAMP1, CHCHD1, CHCHD4, CHCHD5, CHD8, CHMP4A, CHMP6, CHRAC1, CHST12, CHSY1, CHTF18, CHUK, CIAPIN1, CIMIP5,
CINP, CIPC, CIRSR, CITED2, CKMT2, CLASP1, CLASP2, CLCN4, CLK2, CLOCK, CLTC, CLTCL1, CMC1, CMC2, CMC4, CMSS1, CNPY4, CNTNAP1, COA1, COA5, COA6, COG8, COLCA1, COPB1, COPE,
COPG1, COPG2, COPS4, COPS7B, COQ10B, COQ9, CORO1B, COX19, COX4I1, COX5B, CPAP, CPN2, CPOX, CPSF2, CPSF7, CREBL2, CRELD1, CRIP3, CROT, CRPPA, CRYAA, CSAD, CSGALNACT2, CSK, CSNK1D,
CSTF2, CSTF2T, CTR9, CTSC, CTTNBP2NL, CTU1, CUEDC1, CUL9, CUTC, CWC22, CWC25, CWF19L1, CXCL17, CXorf38, CXorf58, CYB561D2, CYB5D1, CYB5R1, CYBA, CYBC1, CYP2W1, CYP4F11, CYP4F12, CYP4V2, CYP8B1,
CYREN, CZIB, DAD1, DAPK3, DCAF15, DCBLD1, DCLRE1C, DCPH1, DCTD, DCTN5, DCTPP1, DDIT4, DDX10, DDX11L2, DDX12P, DDX31, DDX50, DDX55, DDX6, DEAF1, DEDD, DEGS1, DELE1, DEMA1, DGAT1,
DHCR7, DHFR, DHRS4, DHRS4L2, DHX57, DKK1, DLG5, DMAC2L, DMAP1, DNAAF9, DNAI4, DNAJA1, DNAJB2, DNAJB4, DNAJB9, DNAJC10, DNAJC17, DNAJC18, DNAJC19, DNAJC27, DNAJC27-AS1, DNAJC28, DNAL1, DNALI1, DOLK,
DONSON, DORIP1, DPAGT1, DPEP2, DPH5, DPP3, DPY19L3, DPY30, DRC7, DRG1, DSCC1, DST, DTNA, DTWD1, DTWD2, DTX3, DTX3L, DUS4L, DUSP10, DUT, DXO, DYM, DYNC1LI1, DYNC2I2, DYNLT4,
E2F7, EAF1, ECD, ECH1, ECHS1, ECI1, EDEM2, EDRF1, EEF1AKMT2, EEF1G, EFCAB7, EGR1, EIF1AY, EIF2AK2, EIF2S1, EIF3B, EIF3D, EIF3F, EIF3L, EIF3M, EIF4ENIF1, EIF4G1, ELF3, ELOB, ELOF1,
ELOVL1, ELP2, ELP4, EMC1, EMC7, EMC8, ENTPD3-AS1, ENTR1, EOGT, EOLA1, EPB41L5, ERAL1, ERBB2, ERCC2, ERCC3, ERCC6, ERCC6L, ERCC6L2-AS1, ERCC8, ERICH6, ERLN, ERP29, ERP44, ESD, ESPL1,
ESR2, ESRP2, EVPL, EXO1, EXOC3, EXOC3-AS1, EXOC5, EXOC7, EXOC8, EXOSC7, EXTL3, F7, FAAP20, FAF2, FAM110A, FAM111A, FAM114A2, FAM120B, FAM149B1, FAM156A, FAM161B, FAM168B, FAM174A, FAM199X, FAM216A,
FAM229B, FAM86FP, FAM99B, FANCD2, FBF1, FBXL6, FBXO10, FBXO17, FBXO33, FBXO4, FBXO45, FBXO48, FCF1, FCSK, FGD4, FGFR1OP2, FKBP10, FKTN, FLACC1, FLCN, FLJ37035, FLYWCH1, FLYWCH2, FMC1, FMN1,
FOXK2, FPGT, FPGT-TNNI3K, FTSJ3, FUNDC1, FUT2BP, FXYD1, G6PC1, GABPA, GADD45GIP1, GALE, GAREM1, GATC, GATD1, GCNT2, GET3, GFOD2, GFUS, GGCT, GGT1, GHDC, GHRL, GLA, GLB1, GLI4,
GLMN, GLMP, GLOD4, GLTPD2, GNS, GOLGA2, GOLGA8B, GOLIM4, GOLM2, GOLPH3L, GOLT1A, GOLT1B, GON4L, GOT1, GPALPP1, GPAT3, GPATCH11, GPATCH2, GPI, GPR35, GPX1, GRIPAP1, GRK6, GRWD1, GSK3B,
GSTM4, GSTT1, GTF2F1, GTF2H1, GUSB, GYS1, H2AC11, H2AC20, H2BC8, H2BC9, H3-3B, H3C7, H4C3, H4C4, HACD2, HAL, HARS1, HARS2, HASPIN, HAUS2, HAUS8, HAVCR1, HCAR1, HCCAT5, HCG25,
HDAC1, HDAC6, HDHD2, HEATR5A, HEATR5B, HEATR6, HECTD4, HELQ, HEMK1, HEPACAM, HERC1, HES1, HES6, HEXA-AS1, HGS, HIBADH, HIF1AN, HILPDA, HIRA, HMGN2, HMGN5, HMMR, HMOX2, HNRNPA1, HNRNPA1L2,
HNRNPA1P10, HNRNPH2, HOOK3, HOXA4, HP, HPS1, HPS5, HS1BP3, HSPA12A, HSPA1L, HSPA5, HTRA2, HYOU1, IARS1, IARS2, ICE1, IDH3B, IDH3G, IDNK, IDUA, IFFO2, IFIT1, IFIT5, IFITM2, IFITM3,
IFT122, IFT172, IFT22, IFT70B, IFT74, IFT88, IFTAP, IGF1R, IGF2BP3, IGHMBP2, IK, IKZF4, IL17D, IL17RC, IL4R, ING4, INHBE, INO80, INPP5E, INTS13, INTS8, INTU, IP6K1, IPMK, IQGAP1,
IRAK4, IRF3, IRF9, IRGQ, ISX, ITGB1BP2, ITPA, ITPRIPL1, ITPRIPL2, IWS1, JDP2, JPX, JTB, KANK2, KAT6B, KAT7, KCNAB2, KCTD10, KCTD13, KCTD2, KCTD20, KCTD5, KDM1B, KDM2B, KDM6B,
KHDC4, KIAA0753, KIAA1328, KIAA1586, KICS2, KIF11, KIF13A, KIF18B, KIF3A, KIF4A, KIFC3, KLF13, KLHDC1, KLHDC10, KLHDC4, KLHL2, KLHL22, KLHL26, KNG1, KNOP1, KPNA2, KPNA5, KPTN, KRT10-AS1, KTI12,
L2HGDH, LCMT2, LDHD, LENG1, LENG9, LEPR, LGALSL, LIF, LIN28B, LIN37, LIN7A, LINC00339, LINC00482, LINC01549, LINC02897, LIPT2, LLPH, LMNTD2, LNPEP, LOC100128531, LOC100128788, LOC100129196, LOC100130557, LOC100130581, LOC100131067,
LOC100131434, LOC100131655, LOC100131691, LOC100132352, LOC100132707, LOC100133957, LOC100134368, LOC100134713, LOC100134868, LOC100271836, LOC100287015, LOC100288198, LOC100289495, LOC100293516, LOC100302401, LOC100505666, LOC100505681, LOC100505715, LOC100505894, LOC100505933, LOC100506083, LOC100506810, LOC100506844, LOC100507086, LOC100507173,
LOC100507194, LOC100507299, LOC100507462, LOC100616668, LOC145216, LOC146336, LOC147804, LOC148189, LOC153684, LOC158572, LOC202781, LOC219347, LOC253039, LOC254128, LOC257396, LOC284385, LOC285074, LOC339803, LOC339874, LOC387723, LOC388387, LOC388906, LOC389765, LOC391322, LOC400548,
LOC400657, LOC401397, LOC401588, LOC439994, LOC440925, LOC441242, LOC541471, LOC642852, LOC643770, LOC644714, LOC645431, LOC645513, LOC646851, LOC647323, LOC728613, LOC728723, LOC728752, LOC729852, LOC92249, LRBA, LRG1, LRIF1, LRIG1, LRIG2, LRRC57,
LRRC58, LRRC8B, LRRC8E, LRRIQ3, LRWD1, LSM12, LSM14B, LSM3, LSM7, LSR, LY6S-AS1, LY96, LYAR, LYPLA2, LYRM4, LYRM7, LYSMD1, LYST, LZTS3, M6PR, MACF1, MAEA, MAIP1, MALSU1, MAN2B1,
MANBAL, MANEA, MANEAL, MANF, MAP2K2, MAP2K5, MAP2K7, MAP3K11, MAP3K13, MAP3K14, MAPK3, MAPK7, MAPK8IP3, MAPKBP1, MARCHF3, MARF1, MATCAP1, MATN3, MAU2, MAX, MAZ, MBD4, MBLAC1, MBNL1-AS1, MBOAT4,
MBTD1, MCAT, MCCC2, MCM6, MCM8, MCPH1, MCRIP1, MDK, MDN1, MDP1, MEAK7, MED16, MED22, MED28, MED31, MED8, MEF2A, METTL1, METTL13, METTL18, METTL21A, METTL25, METTL25B, MEX3A, MFAP3,
MFSD11, MGC72080, MIA3, MIB2, MICOS10, MIDN, MIER1, MIPOL1, MIR1204, MIR1260B, MIR145, MIR3184, MIR320A, MIR3654, MIR423, MIR4309, MIR4645, MIR4733, MIR4754, MIR4767, MIR636, MIR760, MIR933, MIX23, MIXL1,
MKNK1, MLLT10, MMAA, MMAB, MMS19, MMS22L, MOAP1, MOB1B, MOB3A, MOCS2, MOGS, MOK, MON1A, MON1B, MOSMO, MOSPD3, MPHOSPH6, MPPE1, MRM2, MRM3, MRNIP, MROCKI, MRPL11, MRPL15, MRPL21,
MRPL24, MRPL32, MRPL47, MRPL9, MRPS12, MRPS14, MRPS15, MRPS16, MRPS18C, MRPS21, MRPS31, MRPS7, MRTFB, MRTO4, MSH6, MST1, MT1X, MTARC2, MTCH1, MTCP1, MTERF4, MTF1, MTFR1, MTFR1L, MTFR2,
MTG2, MTHFD2L, MTIF2, MTMR12, MTMR2, MTOR, MTRF1L, MTRFR, MVB12A, MVB12B, MVD, MVK, MXD3, MXD4, MYBL1, MYL6B, MYNN, MYO1E, MYO9B, MZT1, MZT2A, N4BP1, N4BP2, N4BP2L1, NAA38,
NAA60, NADSYN1, NAT9, NAXE, NCAPD2, NCAPD3, NCBP1, NCOA7, NDUFA13, NDUFA2, NDUFA7, NDUFA9, NDUFAB1, NDUFAF1, NDUFAF2, NDUFAF3, NDUFAF4, NDUFB11, NDUFB5, NDUFB9, NDUFS1, NDUFS4, NDUFS5, NDUFV3, NECAP1,
NECTIN3, NEDD4, NEIL3, NEK2, NELFB, NET1, NEURL2, NEURL4, NFKBIZ, NFYA, NGLY1, NHEJ1, NICN1, NIP7, NIPA1, NMB, NME6, NMNAT1, NMRAL1, NMRAL2P, NOCT, NOL11, NOL6, NOL7, NOL8,
NOL9, NOP53, NPC2, NPHP1, NPM2, NPM3, NR1D2, NRM, NSD2, NSMCE2, NSMCE3, NSUN3, NT5DC2, NUBPL, NUCB2, NUDT1, NUDT16L1, NUDT2, NUDT22, NUF2, NUFIP1, NUP133, NUP188, NUP93, NVL,
OAS1, OAS3, OAZ2, OFD1, OGA, OGFOD1, OGFOD3, OPHN1, ORC2, ORC6, OTUD6B, OXLD1, OXSM, P4HA2, PABIR2, PACRGL, PACSIN3, PAF1, PAICS, PALB2, PAN2, PANX1, PARP10, PATJ, PATL1,
PBRM1, PBX2, PCBD2, PCGF6, PCLAF, PCNP, PCOTH, PCSK1N, PCYOX1, PCYT1B, PDAP1, PDCD2L, PDCD7, PDE4A, PDHA1, PDHB, PDK2, PDSS2, PEBP1, PEMT, PEX1, PEX11B, PEX12, PEX16, PEX26,
PEX5, PFKFB1, PFN1, PFN4, PGAM5, PGAP3, PGM2, PHAX, PHB1, PHF11, PHF7, PHKA1, PHTF2, PI4KB, PIAS4, PICK1, PIGB, PIGF, PIGK, PIGN, PIGQ, PIGS, PIGT, PIKFYVE, PILRB,
PIN4, PIP4P1, PIP4P2, PITHD1, PITPNB, PITRM1, PKP3, PLA2G4C, PLAG1, PLCB1, PLCXD2, PLEKHA4, PLEKHM2, PLEKHM3, PLEKHO2, PLGRKT, PLK1, PLK4, PLSCR3, PMPCA, PMS1, PNISR, PNO1, PNPT1, PNRC2,
POLA1, POLA2, POLDIP2, POLE4, POLG2, POLH, POLI, POLQ, POLR1C, POLR1H, POLR2I, POLR2J4, POLR2K, POLR3C, POLR3D, POLR3F, POLR3GL, POLR3K, POM121C, POMT1, POP1, POP4, POP5, PPCS, PPFIBP2,
PPHLN1, PPIB, PPME1, PPOX, PPP1CB, PPP1R13B, PPP1R3C, PPP2R5D, PPP5C, PPP6C, PRCC, PRDX5, PRELID1, PREPL, PRH1-PRR4, PRIM2, PRKCD, PRMT1, PRMT2, PRMT7, PRMT9, PRORP, PRORSD1P, PROSER1, PROSER3,
PROZ, PRPF31, PRPF4, PRPF8, PRR13, PRR5-ARHGAP8, PSD4, PSENEN, PSIP1, PSMA2, PSMA3, PSMC3IP, PSMD5, PSMD7, PSMG3, PSMG3-AS1, PSPH, PSRC1, PTK2B, PTPN18, PTRH2, PURB, PUS7L, PVALEF, PXT1,
PYCR1, QKI, QPCTL, QRSL1, R3HDM1, RAB11FIP1, RAB11FIP2, RAB2B, RAB40C, RAB42, RAB4B, RAB4B-EGLN2, RAB8B, RABEPK, RAD1, RAD51AP1, RAD54B, RAD9A, RADX, RALBP1, RALGAPB, RALGPS1, RAMAC, RAN, RANGRF,
RAP1GAP, RAP2C, RASA1, RASSF3, RASSF7, RBBP4, RBBP5, RBM10, RBM15, RBM18, RBM25, RBM27, RBM34, RBM4, RBM42, RBM4B, RBM7, RBMX2, RBSN, RCAN3AS, RCE1, RCOR3, RDH5, RECQL, RECQL4,
RECQL5, REEP3, RETSAT, REV3L, RFC2, RFK, RFT1, RFWD3, RGS5, RIC8B, RILPL2, RINL, RIOK1, RIPK4, RITA1, RMC1, RMDN3, RMI2, RMND5A, RMND5B, RNASEH1, RNASEH1-DT, RND1, RNF103-CHMP3, RNF138P1,
RNF170, RNF20, RNF220, RNF25, RNGTT, RNU11, RORC, RPAP3, RPL15, RPL28, RPL41, RPL7A, RPL7L1, RPP25L, RPPH1, RPS13, RPS28, RPS6KA4, RPS6KB1, RPUSD1, RPUSD3, RRP36, RSAD1, RSF1, RSL1D1,
RSPH3, RTKN2, RTN4IP1, RTTN, RUBCN, RWDD4, S100PBP, SAA4, SACK1G, SAFB, SAP130, SAP18, SAP30BP, SAP30L, SAPCD2, SAR1A, SARS2, SASH1, SAXO2, SCAF1, SCAMP2, SCAMP4, SCO1, SCP2, SCRN3,
SDF2, SDHAF2, SDHAP1, SDHAP3, SDHC, SEC16B, SEC22C, SEC61B, SELENOH, SEMA3G, SENP2, SENP7, SEPTIN7, SEPTIN7P2, SERINC1, SERINC4, SERPINA4, SERPINA7, SERPINC1, SERPINF2, SETD2, SETD3, SETD4, SETD6, SF3A3,
SF3B2, SFI1, SFRP4, SFT2D1, SFT2D2, SFXN3, SFXN4, SGMS1, SH2B3, SH3BGRL, SH3BGRL3, SHARPIN, SHBG, SHOC2, SIGMAR1, SIPA1, SIRT4, SKA1, SKA3, SKAP2, SKIC3, SKIC8, SLBP, SLC12A5, SLC15A4,
SLC17A5, SLC18B1, SLC22A11, SLC22A5, SLC25A11, SLC25A25, SLC25A28, SLC25A37, SLC25A4, SLC25A42, SLC25A44, SLC25A46, SLC25A5, SLC25A53, SLC2A13, SLC30A6, SLC33A2, SLC35A2, SLC35A3, SLC35E1, SLC35E2B, SLC38A10, SLC38A12, SLC38A9, SLC39A4,
SLC40A1, SLC47A1, SLC52A2, SLC5A11, SLC60A2, SLC66A1, SLC71A1, SLC71A2, SLC7A6OS, SLC7A9, SLC9A6, SLC9B1, SLCO4C1, SLIRP-OT1, SLU7, SMAD6, SMARCE1, SMC2, SMDT1, SMIM11, SMIM26, SMIM7, SMOX, SMUG1, SMURF2,
SMYD3, SNAPC1, SNAPC5, SNHG7, SNORA16A, SNORA17A, SNORD15A, SNORD18B, SNORD42B, SNORD43, SNORD45A, SNORD46, SNORD58C, SNORD71, SNRNP200, SNRNP25, SNRNP40, SNX14, SNX16, SNX17, SNX22, SNX30, SOCS7, SON, SP1,
SP110, SP140L, SP2, SPA17, SPAG5, SPAG5-AS1, SPAG9, SPART-AS1, SPATA24, SPATA33, SPATA41, SPC24, SPEF2, SPIDR, SPIN3, SPMIP4, SPMIP5, SPNS1, SPP1, SPPL2A, SPPL2B, SPRTN, SPRYD3, SPTBN1, SPTY2D1,
SQOR, SRARP, SRC, SRRT, SSBP1, SSH3, SSNA1, ST3GAL3, ST3GAL4, ST7-AS1, STAG3L4, STARD4, STAT6, STEAP1, STK11, STK36, STOML2, STPG1, STPG2, STRADB, STRBP, STRN, STT3A, STT3B, STUB1,
STX4, STXBP1, SUGP2, SUGT1, SUGT1P3, SULT1A2, SULT1C4, SUMF2, SUOX, SUPT5H, SUPT6H, SUPT7L, SUPV3L1, SURF6, SUZ12, SYDE2, SYN3, SYNGR2, SYVN1, TACC3, TADA2A, TADA3, TAF10, TAF12, TAF13,
TAF1A, TAF2, TAF3, TAF4, TAF5, TAF5L, TAF6, TAF6L, TAF7, TAFAZZIN, TAOK1, TAPBPL, TARBP2, TAS1R1, TATDN1, TAX1BP3, TBC1D10A, TBC1D19, TBC1D23, TBCE, TBL3, TCIRG1, TCP11L2, TCTN2, TDG,
TDRP, TECPR2, TEDC2, TEFM, TEKT4P2, TEP1, TF, TFAM, TFDP1, TGFA, TGFBRAP1, THADA, THAP12, THAP2, THAP5, THAP7, THEM4, THOC7, THYN1, TIGAR, TIGD6, TIMM22, TIMM44, TIMM8B, TIMM9,
TIMMDC1, TIPIN, TLK2, TLNRD1, TM4SF4, TM9SF1, TM9SF3, TMA7, TMCO1, TMED1, TMED8, TMEM107, TMEM109, TMEM116, TMEM120B, TMEM129, TMEM134, TMEM147, TMEM14A, TMEM161B, TMEM167A, TMEM167B, TMEM17, TMEM170B, TMEM179B,
TMEM192, TMEM25, TMEM250, TMEM253, TMEM267, TMEM268, TMEM39B, TMEM43, TMEM65, TMEM67, TMEM68, TMEM80, TMEM87B, TMEM9, TMEM9B, TMPRSS5, TMX4, TNFAIP8, TNFRSF10A, TNFRSF10A-DT, TNFRSF14, TNFSF13, TNIP2, TNPO1, TNS1,
TOB2P1, TOGARAM1, TOMM20, TOMM22, TOMM40, TOMM6, TOP2B, TOP3A, TOX4, TP53BP1, TP53BP2, TP53TG1, TPGS2, TPMT, TPR, TPRA1, TRAF3IP2, TRAF3IP2-AS1, TRAK2, TRAPPC2, TRAPPC8, TRIAP1, TRIM35, TRIM37, TRIM38,
TRIM4, TRIM41, TRIM44, TRIM52, TRIP11, TRIP4, TRMO, TRMT10C, TRMT61B, TROAP, TRPM7, TRPT1, TSC1, TSEN15, TSKU, TSPAN31, TSPAN9, TSPYL2, TSR2, TSTD2, TTC13, TTC16, TTC23L, TTC28-AS1, TTC8,
TTF1, TTI2, TUBB2A, TUBD1, TUBE1, TUBG1, TUBGCP6, TUFM, TXNDC17, TYK2, TYMSOS, U2AF1L4, UBA6, UBA6-DT, UBE2D4, UBE2J2, UBE2M, UBE2R2, UBE2T, UBE2V1, UBE2W, UBR1, UBR4, UCHL3, UCHL5,
UEVLD, UFD1, UFM1, UFSP1, UFSP2, UHRF1, ULK3, ULK4, UNC13B, UNC50, UNK, UPF3A, UPF3B, UQCC3, URB1-DT, URGCP, UROD, USB1, USE1, USF1, USF3, USP15, USP21, USP25, USP32,
USP34, USP45, USP9Y, UTP14A, UTP25, VAMP5, VCF1, VCPKMT, VDAC2, VEZT, VIRMA, VMA21, VMP1, VPS11, VPS13B, VPS26B, VPS26C, VPS33A, VPS37C, VPS45, VPS50, VPS9D1, VRK2, VRK3, VSIG10,
VTI1A, WARS2, WASH2P, WASHC2A, WASHC2C, WASHC5, WBP11, WDFY3-AS2, WDR18, WDR26, WDR27, WDR31, WDR35, WDR4, WDR55, WDR7, WDR75, WDR82, WDR83, WDR83OS, WDR87, WDR91, WDSUB1, WNK4, WWC1,
XAB2, XPC, XPO5, XRCC4, XXYLT1, YAE1, YBEY, YIPF1, YIPF3, YLPM1, YRDC, YTHDF2, YWHAH-AS1, ZBTB14, ZBTB35, ZBTB45, ZBTB49, ZBTB5, ZC2HC1A, ZCCHC9, ZCRB1, ZDHHC12, ZDHHC16, ZDHHC3, ZDHHC5,
ZDHHC6, ZEB1, ZEB1-AS1, ZFAND4, ZFAT, ZFC3H1, ZFP30, ZFP37, ZFP41, ZFP69, ZFP69B, ZFPL1, ZFYVE1, ZFYVE26, ZFYVE9, ZHX2, ZKSCAN4, ZMIZ2, ZMPSTE24, ZNF101, ZNF114, ZNF134, ZNF142, ZNF17, ZNF174,
ZNF18, ZNF180, ZNF182, ZNF205, ZNF221, ZNF222, ZNF226, ZNF24, ZNF252P, ZNF252P-AS1, ZNF26, ZNF263, ZNF266, ZNF276, ZNF280C, ZNF300, ZNF318, ZNF322, ZNF333, ZNF334, ZNF34, ZNF354A, ZNF382, ZNF391, ZNF420,
ZNF426, ZNF433, ZNF436-AS1, ZNF438, ZNF442, ZNF461, ZNF48, ZNF483, ZNF484, ZNF493, ZNF496, ZNF500, ZNF501, ZNF514, ZNF524, ZNF527, ZNF529, ZNF543, ZNF544, ZNF546, ZNF559-ZNF177, ZNF565, ZNF566, ZNF568, ZNF569,
ZNF570, ZNF574, ZNF582, ZNF589, ZNF598, ZNF615, ZNF620, ZNF622, ZNF623, ZNF625, ZNF625-ZNF20, ZNF628, ZNF629, ZNF670, ZNF670-ZNF695, ZNF674, ZNF682, ZNF697, ZNF704, ZNF709, ZNF74, ZNF740, ZNF747, ZNF76, ZNF761,
ZNF765, ZNF773, ZNF777, ZNF780B, ZNF784, ZNF8, ZNF808, ZNF813, ZNF821, ZNF829, ZNF830, ZNF836, ZNF841, ZNF846, ZNF85, ZNF879, ZNF883, ZNG1C, ZNG1E, ZPR1, ZSCAN16, ZSCAN2, ZSCAN22, ZSCAN30, ZWINT

Gene set: H3K27ac HepG2 hg19
